Transcription factor: GSX1 (GS homeobox 1)
Species: Homo sapiens
Database: ChEA3 tissue library, lymphatic
Content: genes co-expressed with the factor in samples of this tissue

Co-expressed genes (300):
CRYGA, RPS27AP14, SUMO2P13, GS1-124K5.9, MAGEB18, RP11-203I16.7, MROH4P, LCE5A, RP1-85D24.4, PHOX2B, APOOP4, RP11-435I3.1, CLUHP6, AC090018.1, TRAV9-1, RP11-642E20.3, RP11-428I12.1, RP11-376N17.4, GLULP6, TRBV26OR9-2, RP6-99M1.1, RP11-56P9.6, MPC1L, RP11-12A20.8, NUS1P3,
CTD-2267D19.4, MARK3P3, RP11-361M10.4, RP4-761I2.5, E2F4P1, ACTR3BP3, RP11-467I20.5, TPM3P3, P2RY4, HMGB1P36, SLC4A1APP2, OR2L2, KBTBD13, OLIG2, CTA-313A17.2, RPL7AP12, FAM47C, TOMM20P4, BNIP3P6, TMSB4XP8, RP11-483E23.2, CYCSP4, CTXN3, MIPEPP2, TUBBP9,
RP11-48B3.2, BNIP3P7, LA16C-13E4.3, RP11-1082L8.1, LL22NC03-24A12.9, EML6, RP11-622J9.1, RP11-266E8.2, PPP1R3A, BNIP3P2, TTC41P, RP11-618I10.3, ALG1L14P, TRBV6-9, LCE1B, AC243790.1, ELOCP22, RPL36AP35, CD24P4, OR2B6, RP11-734E19.1, RP11-1G11.2, RP4-724P12.1, RP11-528A10.1, SDAD1P4,
RP11-510I6.2, CA5AP1, RP11-184I16.3, RPL37P25, PPP1R14BP2, LRRC3C, RP11-583F2.6, RP11-374M1.10, RP11-75L1.2, RP11-115A15.2, RP11-5P22.1, MAGEA9B, RP11-251G23.2, AC009237.5, AC007016.3, RP4-682E18.1, DGAT2L7P, CTD-2583A14.1, IFIT1B, MTND2P32, VN1R9P, UCMA, PRKAR1AP1, CTC-428G20.1, RP11-555K12.1,
GOLM2P1, OR2AT1P, RPS6P16, YWHAEP1, AP000357.4, RASA4, RP11-236P24.1, RPL35AP21, AL672296.1, RP11-60C6.8, C1DP5, OR7E148P, CLPSL2, RPL5P7, RPS5P7, TSPY7P, CNR1, HLA-DRB4, MTATP6P30, CTC-398G3.1, SEPHS1P1, AKT1, CTC-505O3.1, KCND1, RPS4XP10,
IGHVII-22-1, GTSF1, AC090954.5, NOL4, U82695.5, RP3-467N11.2, RP11-91J3.1, PRDX4P1, LRRC52, RP11-179H18.5, UPF3AP1, MMP26, DCANP1, RP11-328P23.3, RAD1P1, AP000362.1, CTD-2320J21.1, RP11-514P8.6, RP11-529G21.3, RASA4B, RP11-333A23.1, UPK3BL1, EDDM3B, TP63, AC099535.4,
VN1R104P, RP11-38J22.2, RPS27P20, TUBB3P2, PMEL, CD70, CASQ1, RP11-346J10.3, SIGLEC15, RP13-228J13.9, RP11-206F17.2, AJ239321.3, RP11-578F21.2, HTR4, RP11-463J7.3, REXO1L2P, MTND5P1, LL22NC03-84E4.13, ZNF603P, MZB1, TMBIM7P, KCNG3, RP11-141C7.3, CST5, PFDN6,
APOOP5, MANSC4, RP11-252I14.1, PDE4DIPP1, OR2W4P, NUP42, RP11-311B14.1, AC125634.1, RP11-97N10.1, FKBP6, EDDM3A, AC008155.2, GLRA4, SULT1C2, PMS2CL, UQCRHP1, RINT1, AC026150.6, RPL7P35, ZIC2, IGBP1P4, AC108059.4, IL18, ATP5PDP2, PAX7,
GTSF1L, RP11-301A5.2, RP11-864G5.8, RP11-671M22.4, RPL23AP91, RP11-603B24.6, RPS20P35, NSUN5P2, RP11-163G10.2, NPHS1, HOMER2P1, RP11-25H11.1, AC080002.1, RP3-407E4.3, KRT8P21, CCT6A3P, RPL3P4, MSH5-SAPCD1, IFNWP5, MTND6P21, RP11-471N19.1, RP11-367J7.4, RP11-667F9.1, RP11-325K19.2, GKN1,
COL20A1, CALM1P2, CTB-70D19.1, IFNWP15, IGHV7-40, BNIP3P3, PGAM4P1, RP11-153M3.1, ENPP7P6, ZKSCAN8P1, AC007560.1, HLA-DPA3, NUDT1, MTCO3P40, RP11-420C9.1, NFKBIE, RP11-83M16.4, KLHL14, ASCL4, SEMA4A, RPEP4, RP11-452N17.1, GOLGA8A, MTCP1, LTO1P1,
RP11-493L12.6, RP11-434D2.8, RP11-435I10.3, EBI3, RPL29P22, RP11-289K10.1, RP11-290I21.2, RP11-252P18.1, GAPDHP70, CCL11, CTD-3020H12.3, AC011515.2, AC004461.4, VOPP1, OR7E140P, TAS2R2, RP11-585F1.8, AIMP1P2, ACTL8, SPACA3, PRSS3P5, UBE3AP2, CLK2, DGKB, ZNF354A,
RPS20P32, RPS24P17, PRKRIP1, KRT18P4, DCSTAMP, OR3A1, RBMXL2, ZNF266, ASIC3, DNAJB1P1, DDX11, DEFB4B, FAM156B, RP11-466F5.4, ZNF648, RP11-12M9.3, RASSF4, PGAM1P7, PCED1B, CHDH, RP11-71C5.2, SCML2P2, RP11-1365D11.1, RBM38, VARS2
